Set: Noncanonical activation of NOTCH3
Species: Homo sapiens
Database: Harmonizome dataset Reactome Pathways 2024
Link: https://reactome.org/PathwayBrowser/#/R-HSA-9017802
Set type: pathway
Association: protein-pathway associations from curated pathways
Measurement: association by literature curation

Genes (8):
- APH1A (aph-1A gamma-secretase subunit)
- APH1B (aph-1B gamma-secretase subunit)
- NCSTN (nicastrin)
- NOTCH3 (notch receptor 3)
- PSEN1 (presenilin 1)
- PSEN2 (presenilin 2)
- PSENEN (presenilin enhancer, gamma-secretase subunit)
- YBX1 (Y-box binding protein 1)
